Transcription factor: KLF11 (KLF transcription factor 11)
Species: Homo sapiens
Database: TFLink, small-scale evidence

Targets (5):
- COL1A2 (collagen type I alpha 2 chain): inferred by curator [TRRUST]; PMID 29087512, 24069400
- INS (insulin): chromatin immunoprecipitation assay, electrophoretic mobility shift assay, inferred by curator [HTRI, TRRUST]; PMID 21592955, 18593768, 15774581, 18199129, 29087512, 22900683
- MYC (MYC proto-oncogene, bHLH transcription factor): chromatin immunoprecipitation assay, inferred by curator [FANTOM4_via_DoRothEA, GTRD]; PMID 17114344, 27924024, 20211142
- PDHX (pyruvate dehydrogenase complex component X): chromatin immunoprecipitation assay, inferred by curator [GTRD, TRRUST]; PMID 29087512, 19843526, 27924024
- PDX1 (pancreatic and duodenal homeobox 1): chromatin immunoprecipitation assay, inferred by curator [HTRI, TRRUST]; PMID 29087512, 19843526, 22900683
